Relations of Homo sapiens TTN-AS1 in curated interaction databases, through Pathway Commons

TTN-AS1 interacts with YTHDC1 (BioGRID) [PMID 34048709].